# GOBP_POSITIVE_REGULATION_OF_INTESTINAL_ABSORPTION

Organism: Mus musculus
Source: MSigDB 2026.2.Mm, GO biological process

positive regulation of intestinal absorption

Members (5):
Cyp8b1 Enpp7 Prap1 Lpcat3 Soat2

Exact source: GO:1904480
